microRNA: hsa-miR-1250-5p
Species: Homo sapiens
Database: DIANA-TarBase v9

Targets supported by Chimeric fragments (1):
ZCCHC2

Targets supported by HITS-CLIP (71):
- KIDINS220 (kinase D interacting substrate 220)
- RIMS1 (regulating synaptic membrane exocytosis 1)
- DNAJA3 (DnaJ heat shock protein family (Hsp40) member A3)
- INVS (inversin)
- UQCRFS1 (ubiquinol-cytochrome c reductase, Rieske iron-sulfur polypeptide 1)
- GCC2 (GRIP and coiled-coil domain containing 2)
- RIMS3 (regulating synaptic membrane exocytosis 3)
- SMS (spermine synthase)
- OSER1 (oxidative stress responsive serine rich 1)
- ZNF783 (zinc finger protein 783)
- LANCL2 (LanC like glutathione S-transferase 2)
- RBFOX2 (RNA binding fox-1 homolog 2)
- ANOS1 (anosmin 1)
- MET (MET proto-oncogene, receptor tyrosine kinase)
- MYO9B (myosin IXB)
- DYSF (dysferlin)
- PACSIN2 (protein kinase C and casein kinase substrate in neurons 2)
- PGD (phosphogluconate dehydrogenase)
- SMG1 (SMG1 nonsense mediated mRNA decay associated PI3K related kinase)
- RORB (RAR related orphan receptor B)
- HNRNPH2 (heterogeneous nuclear ribonucleoprotein H2)
- CLPTM1L (CLPTM1 like)
- PPP1R7 (protein phosphatase 1 regulatory subunit 7)
- ATXN1 (ataxin 1)
- NARS2 (asparaginyl-tRNA synthetase 2, mitochondrial)
- RCAN2 (regulator of calcineurin 2)
- SLC9D1 (solute carrier family 9 member D1)
- ARMCX3 (armadillo repeat containing X-linked 3)
- TMEM242 (transmembrane protein 242)
- C14orf132 (chromosome 14 open reading frame 132)
- ENSG00000285505
- RGS17 (regulator of G protein signaling 17)
- PTPRU (protein tyrosine phosphatase receptor type U)
- STAT3 (signal transducer and activator of transcription 3)
- YWHAB (tyrosine 3-monooxygenase/tryptophan 5-monooxygenase activation protein beta)
- TRAPPC8 (trafficking protein particle complex subunit 8)
- RPS6KB1 (ribosomal protein S6 kinase B1)
- KAT14 (lysine acetyltransferase 14)
- BMP2K (BMP2 inducible kinase)
- CEP170B (centrosomal protein 170B)
- DCTN1 (dynactin subunit 1)
- BROX (BRO1 domain and CAAX motif containing)
- ZBTB18 (zinc finger and BTB domain containing 18)
- CNOT3 (CCR4-NOT transcription complex subunit 3)
- LDLRAD4 (low density lipoprotein receptor class A domain containing 4)
- TBC1D17 (TBC1 domain family member 17)
- SART3 (spliceosome associated factor 3, U4/U6 recycling protein)
- SLC9A1 (solute carrier family 9 member A1)
- ERBIN (erbb2 interacting protein)
- DYNLRB1 (dynein light chain roadblock-type 1)
- ARPC3 (actin related protein 2/3 complex subunit 3)
- SPTAN1 (spectrin alpha, non-erythrocytic 1)
- GTF2A2 (general transcription factor IIA subunit 2)
- ENSG00000289720
- MTOR (mechanistic target of rapamycin kinase)
- DAG1 (dystroglycan 1)
- TMC6 (transmembrane channel like 6)
- FRY (FRY microtubule binding protein)
- ATP1A3 (ATPase Na+/K+ transporting subunit alpha 3)
- FAM120A (family with sequence similarity 120 member A)
- SIK3 (SIK family kinase 3)
- CD151 (CD151 molecule (Raph blood group))
- PPP1R16B (protein phosphatase 1 regulatory subunit 16B)
- ASH1L (ASH1 like histone lysine methyltransferase)
- SPRY2 (sprouty RTK signaling antagonist 2)
- PCDH9 (protocadherin 9)
- ARAF (A-Raf proto-oncogene, serine/threonine kinase)
- ULK1 (unc-51 like autophagy activating kinase 1)
- RPS6KA5 (ribosomal protein S6 kinase A5)
- ZBTB4 (zinc finger and BTB domain containing 4)
- ZEB2 (zinc finger E-box binding homeobox 2)

Targets supported by PAR-CLIP (42):
HINT1 TKT SRSF1 TES YIPF4 EPHA4 CRK PPP4C TMPO ATL1 BTF3L4 SAR1A RAB10 ASNS MUC20 FRS2 PCBP2 SOCS5 KANSL1 PNRC1 SECISBP2L MAP4 SUZ12 LSM4 FOXC1
PI4KB SMARCA4 ZNF367 RTN4 KLHDC3 AKIRIN1 MT-CYB SI MCPH1 KLHL42 ZNF148 KAT6A DCP1A VMA21 PALS1 ADIPOR1 TBC1D10B
